von Willebrand's disease 1
Xenopus laevis, Alliance of Genome Resources disease annotations

A von Willebrand's disease characterized by quantitative partial deficiency of circulating VWF that has material basis in heterozygous mutation in the VWF gene on chromosome 12p13.

Identifier: DOID:0060573
Synonyms: von Willebrand disease I; von Willebrand disease type 1; von Willebrand disease type I; VWD1; VWD, TYPE 1
Parent terms: is a von Willebrand's disease
Evidence codes: IEA electronic annotation

Associated genes (5):
- itga2.L (integrin subunit alpha 2 L homeolog): implicated via orthology, IEA based on ITGA2 (Hsa)
- itga2b.2.L (integrin, alpha 2b (platelet glycoprotein IIb of IIb/IIIa complex, antigen CD41), gene 2 L homeolog): implicated via orthology, IEA based on ITGA2B (Hsa)
- itga2b.S (integrin subunit alpha 2b S homeolog): implicated via orthology, IEA based on ITGA2B (Hsa)
- plat.L (plasminogen activator, tissue L homeolog): implicated via orthology, IEA based on PLAT (Hsa)
- vwf.L (von Willebrand factor L homeolog): marker via orthology, IEA based on VWF (Hsa)
